Microcebus griseorufus: curated Gene Ontology annotations
Source: UniProt-GOA
Evidence codes: ISS sequence or structural similarity

NADH dehydrogenase (ubiquinone) activity (molecular function, GO:0008137)
- MT-ND4L (NADH-ubiquinone oxidoreductase chain 4L): enables, ISS

mitochondrial inner membrane (cellular component, GO:0005743)
- MT-ND4L: located in, ISS

respiratory chain complex I (cellular component, GO:0045271)
- MT-ND4L: part of, ISS
